Set: hsa-miR-215
Species: Homo sapiens
Database: Harmonizome dataset TargetScan Predicted Conserved microRNA Targets
Link: http://www.targetscan.org/cgi-bin/targetscan/vert_70/targetscan.cgi?mirg=hsa-miR-215
Set type: microRNA
Association: target gene-microRNA associations predicted using conserved miRNA seed sequences
Measurement: association by computational motif search

Genes (156):
CCNT2, ARFGEF1, EREG, PRKAR1A, RPAP2, TYMS, BHLHE22, LPAR4, ACP3, RAB2A, FAM229B, MIPOL1, PKP4, FRMD4B, DNAH5, MACF1, PABPC4, SLITRK4, IKZF2, PRKD3, ZEB2, FAXC, SYT6, DBT, MSN,
ZNF536, TDG, ALCAM, WDR44, NSF, AMER1, CLSTN1, CREB5, H3-3B, OLIG3, DLG5, CTNNBIP1, BLCAP, RPRD1B, BRD3, SRSF6, SLC39A6, KLHL42, KIDINS220, ATF1, KIF20B, PDP1, EMC7, ENC1, RGMB,
HIGD1A, LRRFIP1, CTCF, ARHGEF39, WNK1, IER5, ANKRD44, PTPRT, TRPM7, MFAP3, CXCR5, ELOA, VXN, NIPBL, GMEB1, PPP1R3D, CHD7, SH3RF3, ACTBL2, CNPY1, GRHL1, PARP8, RICTOR, TRERF1, PDSS2,
IGDCC3, ACVR2B, ZPBP2, NKAIN2, SMC5, DICER1, KPNA4, PITPNB, FABP3, FOXN1, XPO4, C4orf46, NAA50, DYNLT5, ARLN, ZFHX3, PHTF2, ARL4C, AP3M2, ASXL2, SH2B3, PCDH19, RUNX1T1, KPNA6, ANAPC16,
TAFA3, PIK3IP1, PLXNB2, ZBTB34, KLHL15, SIK1, WSCD2, TMTC3, ARHGAP36, GLP1R, ENY2, CCDC152, FNDC3B, MIMS2, UBE2QL1, IGDCC4, ACVR2A, HOOK3, ZNF652, TIFA, FAM167A, NCOA3, TSHZ2, EIF5A2, ARHGAP19,
COL5A1, ARFIP2, LMTK2, IGF1, GDAP2, LYRM7, DCC, GDF11, CBL, VPS53, CUX1, RSAD2, PAIP2B, RAP1GAP2, ABHD2, SIRT5, CPEB4, NFAT5, SHANK2, YAF2, RUNX1, WWC2, UCHL5, CDON, PGM3,
SLC5A3, ATF7, TAOK1, SRGAP3, DOK6, SHISA9
